Curated Gene Ontology annotations of one organism
Evidence codes: IDA direct assay

sodium channel inhibitor activity (molecular function, GO:0019871)
- P0DRJ5 (Mu-theraphotoxin-Ca2a): enables, IDA PMID:30386239

toxin activity (molecular function, GO:0090729)
- P0DRJ5: enables, IDA PMID:30386239

venom-mediated inhibition of voltage-gated sodium channel activity (biological process, GO:0044493)
- P0DRJ5: involved in, IDA PMID:30386239

venom-mediated perturbation of transmission of nerve impulse (biological process, GO:0044487)
- P0DRJ5: involved in, IDA PMID:30386239

venom-mediated suppression of sensory perception of pain (biological process, GO:0044741)
- P0DRJ5: involved in, IDA PMID:30386239

extracellular region (cellular component, GO:0005576)
- P0DRJ5: located in, IDA PMID:30386239

Organism: Cyriopagopus albostriatus
